Organism: Mus musculus
Source: RegNetwork

Targets (24):
Actr3, Arid1a, Atp6v1c1, Cpne8, Gadd45a, Galnt18, Git1, Gpm6b, Hmgn2, Hnrnph2, Id2, Mxi1, Nfat5, Prpf4b, Ptpra, Sdk1, Smndc1, Sp3, Srgap1, Tmem9b, Ube2a, Zdhhc17, Zfp91, Zmym3

Regulator: mmu-miR-101a-5p
